Organism: Danio rerio
Source: ZFIN single-gene phenotypes, by affected structure or process
Aspect: zebrafish anatomy

Genes whose perturbation gives this phenotype (1):
- glra4a (glycine receptor, alpha 4a): (decreased amount) WT + MO1-glra4a ZDB-PUB-120112-3

Phenotype: CiA
Interneurons of the spinal cord that arise from the V1 proliferation domain.  The CiA neurons inhibit motoneurons, other ventral interneurons and also inhibit dorsal sensory neurons involved in sensory gating.  CiA have ipsilateral axonal projections in both motor and sensory regions of spinal cord.
Identifier: ZFA:0005247
Synonyms: circumferential ascending interneuron
Parent terms: is a spinal cord interneuron
